Organism: Homo sapiens
Source: Harmonizome
Protein domains predicted for gene products based on sequence similarity to known domain signatures

Translation initiation factor 3, C-terminal: MTIF3
IKI3: ELP1
Replication factor-A protein 1, N-terminal: RPA1
Tumour necrosis factor receptor 11B: TNFRSF11B
Synaptonemal complex protein 2/protein 2-like: SYCP2, SYCP2L
Peptide Chain Release Factor eRF1/aRF1, N-terminal: ETF1
Adhesion molecule, immunoglobulin-like: MADCAM1
Hydroxymethylglutaryl-coenzyme A synthase, active site: HMGCS1, HMGCS2
Ceramide synthase component Lag1/Lac1: CERS1, CERS2, CERS3, CERS4, CERS5, CERS6
E3 ubiquitin-protein ligase, SMURF1 type: ITCH, NEDD4L, SMURF1, SMURF2, WWP1, WWP2
Transcription initiation factor IIF, beta subunit: GTF2F2
SAC domain: FIG4, INPP5F, SACM1L, SYNJ1, SYNJ2
Receptor-type tyrosine-protein kinase FLT3: FLT3
Ribosomal L28e/Mak16: MAK16, RPL28
Rho GDP-dissociation inhibitor domain: ARHGDIA, ARHGDIB, ARHGDIG
PR domain zinc finger protein 1: PRDM1
Capicua transcriptional repressor modulator, Ataxin-1: ATXN1
NIF system FeS cluster assembly, NifU, C-terminal: NFU1
Ribosomal protein S19e, conserved site: RPS19
Heparan sulphate 6-sulfotransferase/Protein-tyrosine sulfotransferase: HS6ST1, HS6ST2, HS6ST3
RTP801-like: DDIT4, DDIT4L
Glycoside hydrolase family 15: PHKA1, PHKA2, PHKB
Double-stranded RNA-specific adenosine deaminase (DRADA): ADAR, ZBP1
Lipase, GDSL, active site: PLB1
Bacterial Ig-like, group 2: NUP210, NUP210L
Glutamine-tRNA synthetase: QARS
Neurohypophysial hormone, conserved site: AVP, OXT
Cytochrome C oxidase, subunit VIIB: COX7B, COX7B2
M-phase-specific PLK1-interacting protein-like: MPLKIP
Beta-hexosaminidase, eukaryotic type, N-terminal: HEXA, HEXB

Collection: InterPro Predicted Protein Domain Annotations
